# retinitis pigmentosa 98

Organism: Homo sapiens
Source: Alliance of Genome Resources disease annotations
Evidence codes: IAGP association of genotype and phenotype

A retinitis pigmentosa characterized by onset of night blindness in early childhood, with gradual loss of peripheral vision and later of central vision that has material basis in homozygous or compound heterozygous mutation in the TMEM216 gene on chromosome 11q12.

Associated genes (1):
- TMEM216 (transmembrane protein 216): implicated, IAGP

Identifier: DOID:0061109
Synonyms: RP98
Parent terms: is a autosomal recessive disease; is a retinitis pigmentosa
